Organism: Bos taurus
Source: Gene Ontology annotations
Aspect: cellular component
Evidence codes: ISS sequence or structural similarity

Genes annotated directly (1):
- CTNNB1 (catenin beta 1): part of, ISS

GO term: beta-catenin-TCF7L2 complex
A protein complex that contains beta-catenin and TCF7L2 (TCF4), binds to the TCF DNA motif within a promoter element, and is involved in the regulation of WNT target gene transcription.
Identifier: GO:0070369
Synonyms: beta-catenin-TCF4 complex
Parent terms: is a catenin-TCF7L2 complex; is a beta-catenin-TCF complex
